# CACUUGU

Organism: Homo sapiens
Source: miEAA, miRBase Seed family mature

microRNAs (1):
- hsa-miR-6500-3p
